resistance to chemicals: increased (tridemorph)
Saccharomyces cerevisiae S288C, Saccharomyces Genome Database phenotype annotations

Parent terms: is a resistance to chemicals: increased

Genes whose perturbation gives this phenotype (1):
- ERG24 (delta(14)-sterol reductase): unspecified, classical genetics, small increase in the ED50 of tridemorph relative to the wt strain PMID:41034419
